# PKCB/PRKCB

Organism: Homo sapiens
Source: PTMsigDB
Category: kinase substrate sites curated by PhosphoSitePlus

Substrates and sites (38):
- ITGB2 (integrin subunit beta 2): S745; T758
- OCLN (occludin): S490
- ILF3 (interleukin enhancer binding factor 3): S647
- PIK3CG (phosphatidylinositol-4,5-bisphosphate 3-kinase catalytic subunit gamma): S582
- ACSL4 (acyl-CoA synthetase long chain family member 4): T328
- RPS6KB2 (ribosomal protein S6 kinase B2): S473
- LIN28B (lin-28 RNA binding posttranscriptional regulator B): S243
- CLDN1 (claudin 1): T191
- MSX2 (msh homeobox 2): T135; T141
- TYR (tyrosinase): S527; S523
- ORAI1 (ORAI calcium release-activated calcium modulator 1): S27; S30
- NOX5 (NADPH oxidase 5): T494; S498
- GSK3A (glycogen synthase kinase 3 alpha): S21
- ANXA2 (annexin A2): S26
- KCNC4 (potassium voltage-gated channel subfamily C member 4): S9; S21; S8; S15
- FCER1G (Fc epsilon receptor Ig): S69
- TRPM8 (transient receptor potential cation channel subfamily M member 8): S1040; S1041
- CFLAR (CASP8 and FADD like apoptosis regulator): S193; S193
- GSK3B (glycogen synthase kinase 3 beta): S9
- ATF2 (activating transcription factor 2): S121
- GRN (granulin precursor): S81
- KLHL3 (kelch like family member 3): S433
- C5AR1 (complement C5a receptor 1): S334
- PRKCB (protein kinase C beta): S660
- EPHA2 (EPH receptor A2): S892
- NCF1 (neutrophil cytosolic factor 1): S320; S304; S315; S328
- PRKAA1 (protein kinase AMP-activated catalytic subunit alpha 1): S496
- PTPN11 (protein tyrosine phosphatase non-receptor type 11): S591; S576
- MAPT (microtubule associated protein tau): S352; S324; S293; S258
- IRS1 (insulin receptor substrate 1): S323; S441
- P68431: T6
- CHAT (choline O-acetyltransferase): S440; S347; T255; S476; S346
- AKT1 (AKT serine/threonine kinase 1): S473; T308
- SHC1 (SHC adaptor protein 1): T206; S213; S139
- ANXA1 (annexin A1): S28
- EPB41 (erythrocyte membrane protein band 4.1): S312
- IBTK (inhibitor of Bruton tyrosine kinase): S1200; S1203
- STMN1 (stathmin 1): S25; S38
